Organism: Saccharomyces cerevisiae S288C
Source: Saccharomyces Genome Database phenotype annotations

Genes whose perturbation gives this phenotype (4):
- INO80 (chromatin-remodeling ATPase INO80): null, classical genetics, elevated temperature (37°C) PMID:10361278
- MAF1 (RNA polymerase III-inhibiting protein MAF1): null, classical genetics, YPGly (rich glycerol medium) | elevated temperature (37°C) PMID:17785443
- AGC1 (citrin): null, classical genetics, oleic acid (YPO) (0.5 mM) PMID:14622413
- YPS7 (putative aspartic endopeptidase): null, classical genetics, Type III porcine gastric mucin (0.5%) | elevated temperature, unable to grow on media containing mucin (YPM) as carbon source; rescued by sorbitol PMID:34849793

Further genes annotated to more specific terms (138):
ACO1, ADK1, ARP7, ARP9, ATG36, ATH1, ATP1, ATP14, BCY1, BDF1, CHO1, CIT1, COA1, CRM1, CYB2, DJP1, DLD1, DOA4, EFM3, ESS1, FBP1, FLX1, FMC1, FMP25, FUM1,
GAL10, GAL11, GAL7, GAL83, GEP3, GND1, GND2, GRR1, GSP1, GVP36, HEM1, HEM12, HEM13, HEM14, HEM15, HEM2, HEM3, HEM4, ICL1, IDH1, IDH2, IDP3, IFM1, IMA1, JEN1,
KGD1, MAL11, MAL12, MAL13, MCD4, MDH1, MDH2, MDJ1, MDM30, MEF2, MGM101, MHR1, MLS1, MMF1, MMM1, MRPL49, MRPS12, MST1, MSW1, MTM1, NDI1, NMT1, OAF1, ORT1, PAN1,
PCK1, PET8, PEX1, PEX11, PEX12, PEX13, PEX14, PEX15, PEX19, PEX3, PEX4, PEX6, PEX7, PEX8, PGM2, PIP2, PLC1, POS5, POX1, PSY3, PXP2, PYP1, QCR9, RGA2, RGR1,
RIM1, RIP1, RML2, RNA1, RPE1, RPO41, RTG2, SDH1, SDH2, SDH4, SDH7, SFC1, SGF29, SIT4, SNF1, SNF2, SNF3, SNF4, SNF5, SNF6, SNF7, SNF8, SPS19, SPT3, STP22,
STT4, SUV3, SWF1, SYM1, TRA1, UCC1, VPS20, WHI2, XKS1, YDR133C, YGR122W, YOX1, YRB2

Phenotype: utilization of carbon source: absent
The ability to utilize the specified compound as a carbon source.
Child terms with annotated genes: utilization of carbon source: absent (oleic acid) (17); utilization of carbon source: absent (galactose) (15); utilization of carbon source: absent (raffinose) (15); utilization of carbon source: absent (acetate) (12); utilization of carbon source: absent (ethanol | glycerol) (2); utilization of carbon source: absent (glycerol) (43); utilization of carbon source: absent (tetradecanoic acid) (2); utilization of carbon source: absent ((R)-lactate) (1); utilization of carbon source: absent (sucrose) (7); utilization of carbon source: absent (ethanol) (8); utilization of carbon source: absent (lactate) (9); utilization of carbon source: absent (potassium acetate) (15); utilization of carbon source: absent (oleate) (6); utilization of carbon source: absent (starch) (1); utilization of carbon source: absent (xylulose) (2); utilization of carbon source: absent (D-glucono-1,5-lactone) (2); utilization of carbon source: absent (isomaltose) (2); utilization of carbon source: absent (maltose) (3); utilization of carbon source: absent (tetradecanoate) (1); utilization of carbon source: absent (pyruvate) (3); utilization of carbon source: absent (antimycin A | raffinose) (1); utilization of carbon source: absent (hexadecanoic acid) (1); utilization of carbon source: absent (palmitoleic acid) (1); utilization of carbon source: absent (propionate) (1); utilization of carbon source: absent (melibiose) (1); utilization of carbon source: absent ((S)-lactate) (1); utilization of carbon source: absent (acetic acid) (2); utilization of carbon source: absent (petroselinic acid) (1); utilization of carbon source: absent (D-glucitol) (1); utilization of carbon source: absent (mannitol) (1); utilization of carbon source: absent (petroselinate) (1); utilization of carbon source: absent (glucose) (1); utilization of carbon source: absent (trehalose) (1)
